# Monocytes, Multiple tissues

Organism: Mus musculus
Source: singleCellBase
Tissue: Multiple tissues

Markers, PMID 31668803 (1):
- Ly6c1 (lymphocyte antigen 6 family member C1)

Papers: Transcriptional Basis of Mouse and Human Dendritic Cell Heterogeneity
